GO0035136 forelimb morphogenesis
Mus musculus, miEAA, miRWalk GO mature

microRNAs (15):
mmu-miR-10b-5p, mmu-miR-124-3p, mmu-miR-136-5p, mmu-miR-137-3p, mmu-miR-153-3p, mmu-miR-17-5p, mmu-miR-19b-3p, mmu-miR-223-3p, mmu-miR-26a-5p, mmu-miR-297a-5p, mmu-miR-301b-3p, mmu-miR-340-5p, mmu-miR-363-3p, mmu-miR-758-3p, mmu-miR-9-5p
